Gene set: diabetic polyneuropathy
Species: Homo sapiens
Database: Harmonizome dataset DISEASES Text-mining Gene-Disease Association Evidence Scores
Set type: disease
Association: gene-disease associations from automated text-mining of biomedical literature
Measurement: association by text-mining

Genes (59):
NGF, RPS6KA4, AKR1B1, NTF3, INS, PTPN5, PDPN, PDCD2, NUDT9, ETFB, NEFM, AAAS, NTF4, CLEC11A, TAC1, ATP1A4, INSR, PALLD, HBA1, BPGM, PGAM2, HBA2, IGF1, MARCHF7, PGAM1,
RPS6KA1, NAGA, CCL27, IRS2, ATP1A1, CALCA, DNAH8, ALB, NPS, PNOC, OGDH, HMOX2, CNTF, CCL7, CPN1, GNB3, SOD3, PARP1, CST7, YWHAQ, TKT, ARHGEF1, BAX, GHRL, TWNK,
IRS1, GAP43, AKT1, SLC35A2, POLG, MIR146A, LEPR, CASP3, VCL
